regulation of synaptic vesicle fusion to presynaptic active zone membrane
Caenorhabditis elegans, Gene Ontology annotations

Any process that modulates the frequency, rate or extent of synaptic vesicle fusion to the presynaptic membrane.

Identifier: GO:0031630
Synonyms: regulation of synaptic vesicle fusion to pre-synaptic membrane; regulation of synaptic vesicle fusion to presynaptic membrane
Parent terms: is a regulation of vesicle fusion; is a regulation of synaptic vesicle membrane organization
Regulates: regulates synaptic vesicle fusion to presynaptic active zone membrane
Child terms with annotated genes: positive regulation of synaptic vesicle fusion to presynaptic active zone membrane (10)
Aspect: biological process
Evidence codes: IBA biological aspect of ancestor

Genes annotated directly (1):
- cpx-1 (Putative complexin-1): involved in, IBA

Further genes annotated to more specific terms (10):
snt-5, snt-4, snt-3, rbf-1, T27E4.1, cla-1, snt-1, snt-2, DH11.5, snt-6
